Organism: Homo sapiens
Source: miEAA, miRTarBase mature

microRNAs (2):
hsa-miR-30a-5p, hsa-miR-9-5p

microRNA set: P4HA2
